Organism: Bos taurus
Source: Gene Ontology annotations
Aspect: molecular function
Evidence codes: IEA electronic annotation; ISS sequence or structural similarity

Genes annotated directly (2):
- PPP2CA (protein phosphatase 2 catalytic subunit alpha): enables, ISS; IEA
- PPP1CA (protein phosphatase 1 catalytic subunit alpha): enables, ISS; IEA

GO term: RNA polymerase II CTD heptapeptide repeat S5 phosphatase activity
Catalysis of the reaction: RNA polymerase II large subunit CTD heptapeptide repeat--phospho-L-serine (consensus YSPTSPS)(position 5) + H2O = RNA polymerase II large subunit + phosphate.
Identifier: GO:0180007
Synonyms: RNA polymerase II C-terminal domain S5 phosphatase activity
Parent terms: is a RNA polymerase II CTD heptapeptide repeat phosphatase activity
